Organism: Danio rerio
Source: Gene Ontology annotations
Aspect: biological process
Evidence codes: IEA electronic annotation

Genes annotated directly (1):
- focad (focadhesin): involved in, IEA

Further genes annotated to more specific terms (3):
bcdin3d, dazl, dnd1

GO term: regulation of post-transcriptional gene silencing
Any process that modulates the frequency, rate or extent of the inactivation of gene expression by a posttranscriptional mechanism.
Identifier: GO:0060147
Synonyms: regulation of posttranscriptional gene silencing
Parent terms: is a regulation of gene expression
Regulates: regulates post-transcriptional gene silencing
Child terms with annotated genes: negative regulation of post-transcriptional gene silencing (3); regulation of post-transcriptional gene silencing by regulatory ncRNA (3)
